# ENDOCRINE SYSTEM DISEASE

Organism: Homo sapiens
Source: Enrichr library Jensen DISEASES Experimental 2025
Set type: genes associated with a disease
Resource: http://diseases.jensenlab.org/

Genes (1206):
AAGAB, AARSD1, AASS, ABCF1, ABCG1, ABCG5, ABCG8, ABHD16A, ABHD6, ABHD8, ACAP1, ACBD4, ACKR3, ACOX1, ACOXL, ACTL6B, ACTRT3, ADAM15, ADAMTS18, ADCY7, ADGRD2, ADGRE5, ADM5, ADPRH, AGMAT,
AGO2, AGRN, AHCY, AIF1, AIFM3, AKAP5, ALPK3, AMPD3, ANKLE1, ANKRD60, ANO8, ANP32B, AOPEP, AP2A1, AP4B1, AP5Z1, APELA, APOB, APOM, ARFGEF2, ARHGAP27, ARHGAP31, ARHGEF18, ARHGEF5, ARID5B,
ARL14EP, ARL17A, ARMC12, ARMC2, ARMS2, ARRDC5, ASIP, ATAT1, ATF7IP, ATG14, ATP6V1G2, ATP6V1G3, ATP9B, ATXN2, B3GALT4, B3GNT2, B4GALNT4, B4GAT1, BABAM1, BACE1, BACH1, BACH2, BAD, BAG6, BAK1,
BANF2, BAZ1A, BAZ2B, BCAR1, BCKDK, BCL2L11, BCL2L12, BCL2L15, BDH2, BGLAP, BHLHE40, BICD1, BLK, BMERB1, BMPR1B, BNC2, BRCA1, BRCA2, BRD7, BRIP1, BRMS1, BTBD16, BTNL2, C12orf42, C12orf43,
C17orf113, C1orf141, C1orf210, C1QTNF6, C1QTNF9, C2, C21orf58, C2orf68, C4A, C4B, C5orf46, C6orf136, C6orf15, C6orf47, C9, CAMK4, CAMSAP2, CAPSL, CAPZA1, CAPZB, CARS2, CASP9, CASR, CATSPER3, CATSPERZ,
CBLB, CBX3, CCDC134, CCDC171, CCDC88B, CCDC88C, CCHCR1, CCN4, CCR8, CD226, CD247, CD248, CD274, CD28, CD302, CD44, CD5, CD69, CD80, CD84, CD86, CDC20, CDC37, CDCA8, CDH10,
CDHR5, CDK2, CDK3, CDK8, CDKL2, CDKN2A, CDKN2B, CDX2, CELA2A, CELA2B, CENPE, CENPM, CEP128, CEP164, CEP57L1, CEP76, CETN1, CFAP300, CFAP36, CFB, CFDP1, CFL2, CHD7, CHMP4C, CHRAC1,
CHRNA9, CIP2A, CKS1B, CLASP1, CLCNKA, CLCNKB, CLDN2, CLDN7, CLEC2B, CLEC2D, CLEC2L, CLEC3A, CLNK, CLPS, CLPSL1, CLPSL2, CLPTM1L, CLSTN1, CLUL1, CNEP1R1, CNIH2, CNOT2, COL11A2, COL17A1, COL4A2,
COLEC10, COMMD7, COX11, CPA2, CPA4, CPA5, CPLX4, CPT1C, CREG1, CRKL, CSNK2B, CTDNEP1, CTLA4, CTRB1, CTRB2, CTRC, CTSB, CUX2, CX3CR1, CYP21A2, CYTH4, DAB2, DAGLA, DAXX, DAZL,
DCHS2, DCLRE1B, DCST1, DCST2, DDA1, DDI2, DDR1, DDX39A, DDX39B, DDX52, DDX59, DEAF1, DENND1A, DGKA, DGLUCY, DHX16, DHX58, DIS3L, DMRT1, DMRT3, DNAJB1, DNAJC1, DNAJC16, DNALI1, DNASE1L1,
DNASE1L3, DNMT3B, DOK2, DOK6, DRC11, DRD4, DTWD1, DUSP22, DXO, DYNC2LI1, DZIP3, EBNA1BP2, EDARADD, EDDM13, EFCAB13, EFCAB8, EFEMP1, EFHD2, EFNA3, EFNA4, EHMT2, EIF2S2, EIF5A, ELMO1, ELOVL1,
ELP5, EMD, ENDOU, ENOSF1, EPB41L4A, EPHA10, EPHB6, EPM2AIP1, EPO, EPS8L2, EPS8L3, ERBB2, ERBB3, ERBB4, ERO1B, ESRRA, ESYT1, ESYT2, ETAA1, EVPL, EVX2, EXOC2, FA2H, FADS1, FADS2,
FADS3, FAM131C, FAM149A, FAM227B, FAM53B, FAM76B, FAP, FBF1, FBXO24, FBXO34, FCRL1, FCRL2, FCRL3, FCRL4, FDFT1, FDX2, FEM1A, FEN1, FGF7, FHAD1, FHL3, FIGN, FKBP2, FKBP5, FLAD1,
FLNA, FLNB, FLOT1, FLT3, FMNL1, FOXA2, FOXE1, FOXK1, FOXO1, FRY, FSHB, FSHR, FUS, FYN, G3BP2, GAB2, GABARAP, GABBR1, GALC, GALK2, GALR2, GATA4, GATAD2A, GBGT1, GCA,
GDF15, GFRA2, GGCX, GHDC, GIGYF1, GINM1, GIPC1, GK5, GLG1, GLIPR1, GLIS3, GLMP, GMFG, GNB2, GNL1, GNL2, GOT1, GPANK1, GPR137, GPR160, GPR174, GPR18, GPR183, GPR25, GPR65,
GPR68, GPS2, GRB7, GRP, GSPT1, GSTM1, GSTM2, GSTM3, GSTM5, GTF2A1L, GTF2H4, GTF3C1, GTPBP3, GUCA1C, HCRT, HDAC7, HDGF, HEATR1, HEATR3, HECTD4, HEMGN, HEPHL1, HES4, HES5, HEXIM1,
HEXIM2, HHLA2, HIPK1, HIPK2, HLA-A, HLA-B, HLA-DOA, HLA-DOB, HLA-DPA1, HLA-DPB1, HLA-DQA1, HLA-DQA2, HLA-DQB2, HLA-DRA, HLA-DRB1, HLA-DRB5, HLF, HMGA2, HNF1A, HNF1B, HNF4G, HNRNPA2B1, HORMAD2, HOXD1, HOXD10,
HOXD11, HOXD12, HOXD13, HOXD3, HOXD4, HOXD8, HOXD9, HPGDS, HRAS, HSD17B8, HSF5, HSPA2, HSPB7, HSPB9, HTR3A, HTRA1, HYI, ICAM1, ICAM3, ICAM4, ICAM5, ICOS, IER3, IFI30, IFI35,
IFIH1, IFITM1, IFITM2, IFITM3, IFITM5, IFNE, IFNL1, IFNL2, IFNL3, IGF2, IGFBP2, IGFBP5, IKZF3, IKZF4, IL12RB2, IL15RA, IL17A, IL17F, IL1RN, IL21R, IL23R, IL2RA, IL2RB, IL4R, IL5,
IL7R, ILDR1, ILRUN, IMPA1, INAVA, INCENP, INPP5B, INS, INS-IGF2, INSR, INSRR, INTS2, IP6K3, IQCH, IQCN, IRF1, IRF3, IRF4, IRF5, IRF7, ISG15, ISG20L2, ITGAM, ITGB3, ITGB8,
ITPK1, ITPR1, ITPR3, JAK1, JAKMIP2, JAZF1, JUND, KANK1, KAT2A, KAT8, KATNA1, KAZN, KCNA4, KCNAB1, KCNH4, KCNJ2, KCNK4, KCTD11, KCTD21, KIF14, KIF21B, KITLG, KLC2, KLHL17, KLRB1,
KLRF1, KPNB1, KRR1, LAMA3, LATS1, LCTL, LEMD2, LENEP, LGALS8, LHCGR, LHFPL5, LHPP, LHX2, LIF, LMNA, LMNTD2, LPP, LRFN1, LRIG2, LRPPRC, LRRC25, LRRC31, LRRC34, LRRC37A2, LRRC46,
LRRC56, LRRC71, LRRC74B, LRRFIP2, LRRIQ4, LRSAM1, LSAMP, LSM4, LSS, LST1, LTA, LTB, LY6G5B, LY6G5C, LY75, LYVE1, LZTR1, MAD1L1, MAF, MAGI3, MAN2A1, MAP2K1, MAP3K14, MAP3K21, MAPRE1,
MARCHF7, MARF1, MAS1L, MAT2A, MAU2, MBD3L3, MBIP, MCCD1, MCM3, MCM3AP, MDC1, MED22, MED8, MEI1, METTL22, MGME1, MICB, MICOS10, MIEN1, MLH1, MLKL, MLLT10, MLN, MMEL1, MOAP1,
MORC4, MOSPD3, MPL, MPV17L, MPV17L2, MRM2, MRPL10, MRPL24, MRPL34, MRPL38, MRPL4, MRPS18B, MRPS22, MSRA, MSRB3, MTAP, MTF1, MTHFD1, MTMR3, MTMR4, MTX2, MUC21, MUC22, MUCL3, MYADM,
MYC, MYH15, MYL4, MYL6, MYL6B, MYNN, MYO9B, MYRF, MYRFL, N4BP2, N4BP2L1, N4BP2L2, NACA2, NAXD, NBL1, NCAPG2, NCBP1, NCCRP1, NCOA2, NCR3, NDFIP1, NDRG1, NDUFA13, NEBL, NEDD4,
NEIL2, NEK6, NELFE, NEU1, NEURL4, NFATC1, NFE2L3, NFKBIL1, NIBAN2, NKX2-3, NLGN2, NLRP12, NLRP6, NNMT, NOBOX, NOC2L, NOSIP, NPAS4, NPEPPS, NPIPA5, NR2F6, NR5A2, NRG1, NSF, NTN1,
NTPCR, NTRK1, NUP43, NUP62CL, OASL, OBP2B, OCEL1, ODAPH, OLFML3, OPN1MW2, OPN1MW3, OR10C1, OR11A1, OR2A1, OR2H1, OR2H2, OR5V1, OSBPL7, OVOL2, P2RX3, P2RX6, P2RY10, PA2G4, PACS1, PAFAH1B2,
PAIP2B, PAK4, PAMR1, PANK4, PANX1, PAQR6, PAX8, PBXIP1, PCBD2, PCDH15, PCMT1, PCNT, PCNX2, PCOLCE, PCSK7, PDCD1LG2, PDE10A, PDE4A, PDE4C, PDE7B, PDE8A, PDE8B, PDX1, PEAR1, PERM1,
PFDN6, PFKFB3, PGA3, PGA4, PGGHG, PGPEP1, PHC3, PHETA1, PHF20L1, PHF23, PHRF1, PHTF1, PIK3CD, PIK3R5, PIK3R6, PITX1, PKN1, PKN3, PKNOX2, PKP3, PLA1A, PLBD1, PLCB3, PLCD3, PLCH2,
PLEKHA1, PLEKHH2, PLEKHM1, PLEKHM2, PLEKHN1, PLGRKT, PLIN3, PLSCR3, PLVAP, PMEL, PMF1, PMVK, PNPT1, POGLUT1, POLR1C, POP7, POU2F1, POU5F1, PPARG, PPIP5K2, PPP1R10, PPP1R11, PPP1R14B, PPP4R3B, PRAG1,
PRCC, PRDM11, PRDM14, PRDX5, PREX1, PRG2, PRG3, PRKCG, PRLHR, PRMT1, PRR12, PRR23C, PRR3, PRRC2A, PRRG2, PRSS1, PRSS2, PRSS36, PRSS51, PRSS53, PRSS8, PRTG, PRXL2B, PSD4, PSMB7,
PSMB8, PSMB9, PSMD13, PSMG2, PSORS1C1, PSORS1C2, PTDSS2, PTGER1, PTGES3L, PTGES3L-AARSD1, PTK2, PTPN12, PTPN2, PTPN22, PTPRC, PTPRZ1, PTRH1, PWWP3B, PXDN, PYCARD, PYDC1, PYGO1, PYGO2, PYM1, QRFPR,
RAB1B, RAB20, RAB2A, RAB3A, RAB3IL1, RAB5B, RAB5C, RAC2, RAD50, RAD51B, RADIL, RADX, RALY, RAPGEF3, RASGRP1, RASSF7, RAVER1, RAVER2, RAX, RBM17, RBM41, RBPJ, RCHY1, RERE, RESF1,
RETNLB, RFTN1, RFWD3, RGL2, RHOH, RIC8A, RIN1, RING1, RIPPLY1, RLN1, RLN2, RNASET2, RND2, RNF128, RNF141, RNF181, RNF214, RNF39, RNH1, RPAP3, RPL10, RPL10A, RPL27, RPL4, RPL41,
RPL7A, RPP21, RPS18, RPS26, RPS6KA2, RPS6KA4, RPSA, RRAS, RRP15, RSBN1, RSL1D1, RSPH1, RSPO1, RTKN2, RTN4RL2, RTTN, RUNDC1, RUNX3, RXRB, SAMD11, SAMD5, SAMD7, SASH1, SCAF1, SCGB1D1,
SCGB2A1, SCGB3A2, SCRN2, SCT, SEC11C, SEC62, SEMA4A, SEPTIN4, SERBP1, SESN1, SET, SF3A3, SFRP2, SFTA2, SFTPB, SH2B3, SH2D2A, SH3PXD2A, SHC1, SHISA8, SIDT2, SIGIRR, SIK3, SIRT3, SKAP1,
SKP1, SLA, SLAMF6, SLC10A5, SLC1A2, SLC22A5, SLC25A28, SLC25A33, SLC25A38, SLC25A44, SLC28A1, SLC29A2, SLC2A4, SLC37A1, SLC39A7, SLC43A1, SLC43A3, SLC44A4, SLC45A1, SLC48A1, SLC6A18, SLC6A19, SLC6A3, SLC7A4, SLC9B2,
SLK, SMAD3, SMARCAD1, SMARCC2, SMG5, SMIM20, SNAP29, SNAPC5, SNIP1, SNRPC, SNTG2, SNX16, SNX5, SPATA13, SPATA32, SPATC1L, SPEF2, SPEM1, SPEM2, SPEM3, SPEN, SPINK1, SPPL3, SPRY4, SPTAN1,
SRARP, SREBF2, SRP68, SS18, SSMEM1, SSR3, SSRP1, SSTR3, ST7L, STAB2, STARD4, STAT1, STAT4, STAT5B, STN1, STXBP1, STXBP4, SUGCT, SUGP1, SUOX, SURF1, SURF2, SURF4, SURF6, SYCN,
SYN2, SYT13, SZT2, TAFA5, TAGLN, TANK, TAP1, TAP2, TAPBP, TAX1BP1, TBC1D13, TBC1D8B, TBKBP1, TBPL2, TBX21, TBXAS1, TCF19, TCF7, TDRD15, TEAD3, TECR, TEN1, TENT4B, TERT, TET2,
TEX14, TEX28, TFCP2L1, TFDP2, TFF1, TFF2, TFF3, TFR2, TG, TGFB2, TH, THADA, THAP6, THAP7, TICAM1, TIE1, TIMM10, TIMMDC1, TIMP4, TIPARP, TIPIN, TKTL1, TLR3, TMCO1, TMEM102,
TMEM114, TMEM125, TMEM131, TMEM150A, TMEM151A, TMEM192, TMEM201, TMEM209, TMEM218, TMEM256, TMEM258, TMEM39A, TMEM71, TMEM79, TMEM80, TMEM95, TMPRSS3, TMPRSS6, TNF, TNFAIP3, TNFRSF11B, TNFRSF13C, TNFRSF14, TNFRSF1B, TNFRSF8,
TNFSF11, TNK1, TNP1, TNPO3, TNXB, TOX3, TP63, TPCN2, TPK1, TPO, TPRG1, TRAF3IP2, TRANK1, TRAT1, TRIB2, TRIM10, TRIM15, TRIM26, TRIM27, TRIM31, TRIM39, TRIM40, TRIM60, TRIM61, TRIM65,
TRIM72, TRIML2, TRMO, TRMT112, TRPV6, TSBP1, TSHR, TSKS, TSLIG3B, TSSK6, TTC28, TTC34, TUBB, TULP1, TXNDC11, TYK2, TYMS, UBAC2, UBASH3A, UBD, UCK2, UHRF1, UNC5C, UQCC2, URAD,
USE1, USHBP1, USP34, USP35, USP39, UTP11, VAMP5, VAMP8, VANGL2, VARS2, VAT1, VAT1L, VAV3, VDAC1, VHLL, VKORC1, VPS13D, VPS37C, VPS52, WAC, WASF3, WDR46, WHR1, WNT2B, WNT3,
XBP1, XIRP1, XPA, XPO1, XPO7, YAP1, YBEY, YBX2, YES1, YIF1A, ZACN, ZAN, ZAR1L, ZBTB1, ZBTB12, ZBTB16, ZBTB17, ZBTB22, ZBTB25, ZBTB7B, ZC3H10, ZC3H18, ZC3H7A, ZDHHC12, ZER1,
ZFAND1, ZFP1, ZFP36L2, ZFP42, ZFP64, ZFPM1, ZGLP1, ZNF100, ZNF208, ZNF254, ZNF257, ZNF281, ZNF365, ZNF385C, ZNF429, ZNF469, ZNF557, ZNF582, ZNF583, ZNF592, ZNF638, ZNF646, ZNF676, ZNF726, ZNF728,
ZNF730, ZNRF3, ZPBP2, ZSCAN5A, ZSCAN5C, ZWILCH
